Organism: Danio rerio
Source: FishEnrichr library GO Biological Process 2018
Set type: genes annotated to a Gene Ontology biological process

Genes (28):
abt1 bms1 dcaf13 dhx37 fbxw11b heatr1 kri1 mrps11 mrps9 ngdn nol10 pwp2h rps14 rps16 rps21 rps8a rps8b rpsa rrp36 rrs1 tbl3 tsr1 tsr2 utp25 utp3
utp4 utp6 wdr46

Gene list: maturation of SSU-rRNA from tricistronic rRNA transcript (SSU-rRNA, 5.8S rRNA, LSU-rRNA) (GO:0000462)
